Organism: Homo sapiens
Source: Enrichr library Virus-Host PPI P-HIPSTer 2020
Set type: human proteins that interact, or are predicted to interact, with a virus or viral protein
Resource: http://phipster.org/

Genes (211):
A8MQB9, A8MYG8, ABTB2, ACAP3, AGAP1, AGAP4, AGAP6, AGAP7P, ANK1, ANK2, ANK3, ANKAR, ANKDD1A, ANKDD1B, ANKEF1, ANKFY1, ANKHD1, ANKIB1, ANKK1, ANKLE2, ANKMY2, ANKRD1, ANKRD10, ANKRD11, ANKRD12,
ANKRD13A, ANKRD13B, ANKRD17, ANKRD18A, ANKRD18B, ANKRD19P, ANKRD2, ANKRD20A1, ANKRD20A2P, ANKRD20A3P, ANKRD20A4P, ANKRD20A5P, ANKRD20A8P, ANKRD22, ANKRD23, ANKRD24, ANKRD26, ANKRD26P1, ANKRD28, ANKRD30A, ANKRD31, ANKRD34B, ANKRD35, ANKRD36, ANKRD36B,
ANKRD36C, ANKRD37, ANKRD40, ANKRD42, ANKRD44, ANKRD46, ANKRD49, ANKRD50, ANKRD52, ANKRD53, ANKRD55, ANKRD6, ANKRD61, ANKRD63, ANKRD65, ANKRD66, ANKRD7, ANKS1A, ANKS1B, ANKS3, ANKS4B, ANKS6, ANKZF1, APP, ASAP2,
ASB10, ASB11, ASB13, ASB14, ASB15, ASB16, ASB18, ASB2, ASB3, ASB4, ASB5, ASB6, ASB7, ASB8, ASB9, ASZ1, ATM, BANK1, BARD1, BCL3, BCORL1, BRCA1, CAMTA1, CAMTA2, CASKIN1,
CASKIN2, CDK2, CDK4, CDK6, CDKN2A, CDKN2B, CDKN2C, CDKN2D, CLIP3, CLPB, CSNK2A1, DAPK1, EGFR, ERBB2, ESPN, ESPNL, ESR1, FEM1A, FEM1B, FEM1C, FN1, GABPB1, GABPB2, GIT2, GLS,
GLS2, GPANK1, GRB2, GRK5, GSK3B, HACE1, HSPA4, IBTK, ILK, INVS, KANK1, KANK2, KIDINS220, LRRK1, MIB1, MIB2, MPHOSPH8, MTPN, MYO16, NFKB1, NFKB2, NFKBIA, NFKBIB, NFKBID, NFKBIZ,
NOTCH1, NOTCH2, NOTCH3, NOTCH4, NUDT12, OSBPL1A, OSTF1, PLA2G6, POTEA, POTEB, POTEB2, POTEC, POTED, POTEE, POTEF, POTEH, POTEI, POTEJ, POTEM, PPP1R12A, PPP1R12B, PPP1R13B, PPP1R16A, PPP1R16B, PPP1R27,
PRKACA, PSMD10, Q5SRD3, RAI14, RFXANK, RIPK4, RNASEL, SFN, SHANK1, SHANK3, SOWAHB, SOWAHD, SRC, STAT1, STAT3, TANC1, TANC2, TNKS, TNKS2, TNNI3K, TRIM28, TRPA1, TRPC1, TRPC5, TUBA1A,
TUBB2A, TUBB4B, UACA, USH1G, YWHAB, YWHAE, YWHAG, YWHAH, YWHAQ, YWHAZ, ZDHHC13

Gene list: Variola virus hypothetical protein (gene: D7L)
